Organism: Caenorhabditis elegans
Source: Gene Ontology annotations
Aspect: biological process
Evidence codes: IBA biological aspect of ancestor; IEA electronic annotation; IGI genetic interaction; IMP mutant phenotype

Genes annotated directly (4):
- pink-1 (Serine/threonine-protein kinase pink-1, mitochondrial): involved in, IMP PMID:19251702
- bar-1 (Beta-catenin/armadillo-related protein 1): involved in, IMP PMID:15905404
- daf-16 (Forkhead box protein O): involved in, IGI with bar-1 PMID:15905404; IEA
- lonp-1 (Lon protease homolog, mitochondrial): involved in, IEA

Genes annotated directly: involved in, IBA (9):
- F10D7.3 (putative monothiol glutaredoxin F10D7.3)
- gpx-1 (Glutathione peroxidase 1)
- gpx-2 (Glutathione peroxidase;Glutathione peroxidase 2)
- gpx-3 (Glutathione peroxidase 3)
- gpx-5 (Glutathione peroxidase)
- gpx-6 (Glutathione peroxidase)
- gpx-7 (Glutathione peroxidase)
- gsr-1 (Glutathione reductase, mitochondrial)
- msra-1 (peptide-methionine (S)-S-oxide reductase)

Further genes annotated to more specific terms (10):
atf-7, F02E9.5, nth-1, pdk-1, prdx-2, sod-1, sod-2, sod-3, sod-4, sod-5

GO term: cellular response to oxidative stress
Any process that results in a change in state or activity of a cell (in terms of movement, secretion, enzyme production, gene expression, etc.) as a result of oxidative stress, a state often resulting from exposure to high levels of reactive oxygen species, e.g. superoxide anions, hydrogen peroxide (H2O2), and hydroxyl radicals.
Identifier: GO:0034599
Parent terms: is a response to oxidative stress; is a cellular response to chemical stress
Child terms with annotated genes: cellular response to reactive oxygen species (11)
